Set: P granule defective WBPhenotype:0001301
Species: Caenorhabditis elegans
Database: WormEnrichr library RNAi Phenotypes WormBase 2018
Set type: genes associated with a phenotype

Genes (15):
oma-1, par-3, npp-8, elli-1, mex-6, npp-7, par-1, npp-9, par-2, glh-1, mex-5, oma-2, csn-5, glh-2, npp-10
